GO term: negative regulation of toll-like receptor 4 signaling pathway
Species: Homo sapiens
Database: Gene Ontology annotations
Description: Any process that stops, prevents, or reduces the frequency, rate, or extent of toll-like receptor 4 signaling pathway.
Identifier: GO:0034144
Synonyms: negative regulation of TLR4 signaling pathway; negative regulation of toll-like receptor 4 signalling pathway
Parent terms: is a negative regulation of immune system process; is a negative regulation of signal transduction; is a regulation of toll-like receptor 4 signaling pathway
Regulates: negatively regulates toll-like receptor 4 signaling pathway
Aspect: biological process
Evidence codes: IBA biological aspect of ancestor; IC inferred by curator; IDA direct assay; IEA electronic annotation; IGI genetic interaction; IMP mutant phenotype; ISS sequence or structural similarity; NAS non-traceable author statement

Genes annotated directly (21):
- ACOD1 (aconitate decarboxylase 1): involved in, ISS
- BPIFB1 (BPI fold containing family B member 1): involved in, IDA PMID:21900486; IBA
- DAB2IP (DAB2 interacting protein): involved in, IDA PMID:19948740
- LILRA2 (leukocyte immunoglobulin like receptor A2): involved in, IMP PMID:22479404
- LYN (LYN proto-oncogene, Src family tyrosine kinase): involved in, ISS
- MFHAS1 (multifunctional ROCO family signaling regulator 1): involved in, IMP PMID:28609714
- MIR140 (microRNA 140): involved in, IMP PMID:30233718; IGI with TLR4 (occurs in monocyte) PMID:30321456
- MIR146A (microRNA 146a): involved in, IC (occurs in macrophage derived foam cell) PMID:21329689
- MIR149 (microRNA 149): involved in, IMP (occurs in peripheral blood mononuclear cell; has input TLR4) PMID:28260877
- MIR200B (microRNA 200b): involved in, IDA PMID:22522429
- MIR200C (microRNA 200c): involved in, IDA PMID:22522429
- MIR20A (microRNA 20a): involved in, IDA (has input TLR4; part of inflammatory response; occurs in aortic endothelial cell) PMID:29653364
- MIR708 (microRNA 708): involved in, IMP (has input TLR4; occurs in macrophage; causally upstream of negative regulation of tumor necrosis factor production; part of regulation of cytoplasmic pattern recognition receptor signaling pathway; has input TLR4) PMID:31599428
- NR1D1 (nuclear receptor subfamily 1 group D member 1): involved in, IMP PMID:18511497
- RAB7B (RAB7B, member RAS oncogene family): involved in, ISS; IEA
- SQSTM1 (sequestosome 1): involved in, IDA PMID:31281713
- TAX1BP1 (Tax1 binding protein 1): involved in, IDA PMID:28898289
- TICAM2 (TIR domain containing adaptor molecule 2): involved in, IDA PMID:19412184
- TNFAIP3 (TNF alpha induced protein 3): involved in, NAS PMID:15142865
- TREM2 (triggering receptor expressed on myeloid cells 2): involved in, ISS (occurs in mature microglial cell; part of negative regulation of neuroinflammatory response); ISS (occurs in striatum); IEA
- TRIM32 (tripartite motif containing 32): involved in, IDA PMID:28898289
